Organism: Homo sapiens
Source: Rat Genome Database disease ontology annotations
Evidence codes: IAGP association of genotype and phenotype

Genes annotated directly (2):
- CHD2 (chromodomain helicase DNA binding protein 2): IAGP from ClinVar
- CHD4 (chromodomain helicase DNA binding protein 4): IAGP from ClinVar; IAGP from OMIM; IAGP from ClinVar PMID:17576681; 4 more

Disease: Sifrim-Hitz-Weiss syndrome
An autosomal dominant intellectual developmental disorder that is characterized by developmental delay, speech delay, usually mild-to-moderate intellectual disability, and variable congenital anomalies in other systems and that has material basis in heterozygous mutation in the CHD4 gene on chromosome 12p13.31.
Identifier: DOID:0070529
Synonyms: CHD4 neurodevelopmental disorder; CHD4-related neurodevelopmental disorder; CHD4-related neurodevelopmental syndrome; SIFRIM-HITZ-WEISS MULTIPLE CONGENITAL ANOMALIES-MENTAL RETARDATION SYNDROME; SIHIWES
Parent terms: is a autosomal dominant intellectual developmental disorder; is a syndrome; is a Multiple Abnormalities
